Relations of Homo sapiens APOL3 in curated interaction databases, through Pathway Commons

APOL3 interacts with ELOVL4 (IntAct/BioGRID) [PMID 32296183]; FATE1 (IntAct/BioGRID) [PMID 32296183]; FXYD6 (BioGRID) [PMID 32296183]; GJA8 (IntAct/BioGRID) [PMID 32296183]; GJB1 (IntAct/BioGRID) [PMID 32296183]; GJB5 (IntAct/BioGRID) [PMID 32296183]; GJC1 (IntAct/BioGRID) [PMID 32296183]; GPR152 (IntAct/BioGRID) [PMID 32296183]; GPRC5D (IntAct/BioGRID) [PMID 32296183]; HAS3 (IntAct/BioGRID) [PMID 32296183]; IL7R (IntAct/BioGRID) [PMID 32296183]; LDHA (IntAct/BioGRID) [PMID 30021884]; LHFPL5 (IntAct/BioGRID) [PMID 32296183]; LINC00839 (BioGRID) [PMID 30631154]; LRRC25 (IntAct/BioGRID) [PMID 32296183]; MFSD6 (IntAct/BioGRID) [PMID 32296183]; NCALD (IntAct/BioGRID) [PMID 32296183]; NR3C1 (BioGRID) [PMID 31182584]; PMP22 (IntAct/BioGRID) [PMID 32296183]; RNF19B (IntAct/BioGRID) [PMID 32296183]; SGCB (IntAct/BioGRID) [PMID 32296183]; SLC16A2 (BioGRID) [PMID 32296183]; SLC1A5 (IntAct/BioGRID) [PMID 32296183]; SLC7A14 (IntAct/BioGRID) [PMID 32296183]; STX1A (IntAct/BioGRID) [PMID 32296183].
APOL3 interacts with TIMMDC1 (IntAct/BioGRID) [PMID 32296183]; TMEM167B (IntAct/BioGRID) [PMID 32296183]; TMEM237 (IntAct/BioGRID) [PMID 32296183]; TMEM52B (IntAct/BioGRID) [PMID 32296183]; TNFRSF10D (IntAct/BioGRID) [PMID 32296183].